# negative regulation of DNA-templated transcription initiation

Organism: Rattus norvegicus
Source: Gene Ontology annotations
Aspect: biological process
Evidence codes: ISO sequence orthology

Any process that stops, prevents, or reduces the frequency, rate or extent of DNA-templated transcription initiation.

Genes annotated directly (2):
- Thra (thyroid hormone receptor alpha): involved in, ISO
- Morc1 (MORC family CW-type zinc finger 1): acts upstream of or within, ISO

Further genes annotated to more specific terms (7):
Ctnnbip1 Hey2 Hmgb1 Myc Sumo1 Zfp451 Zfp473

Identifier: GO:2000143
Synonyms: negative regulation of DNA-dependent transcription, initiation; negative regulation of DNA-templated transcription, initiation; negative regulation of initiation of DNA-dependent transcription; negative regulation of transcription initiation, DNA-dependent
Parent terms: is a negative regulation of DNA-templated transcription; is a regulation of DNA-templated transcription initiation
Regulates: negatively regulates DNA-templated transcription initiation
Child terms with annotated genes: negative regulation of transcription initiation by RNA polymerase II (8)
